Organism: Saccharomyces cerevisiae S288C
Source: Saccharomyces Genome Database phenotype annotations (part 1 of 3)

Genes whose perturbation gives this phenotype (375):
- AAR2: conditional, classical genetics, chromosome transmission fidelity (CTF) assay | elevated temp, indicative of chromosome instability (CIN); score severe PMID:20174551
- ACT1: conditional, large-scale survey, chromosome transmission fidelity (CTF) assay | semi-permissi, indicative of chromosome instability (CIN); metascore strong (multiple hit) PMID:21552543
- AFT1: null, homozygous diploid, chromosome transmission fidelity (CTF) assay, increased sectoring due to loss of a chromosome fragment, indicative of chromosome instability (CIN) PMID:16172405; null, large-scale survey, chromosome transmission fidelity (CTF) assay, sectoring due to loss of a chromosome fragment, indicative of chromosome instability (CIN) PMID:16172405
- AME1: conditional, large-scale survey, chromosome transmission fidelity (CTF) assay | semi-permissi, indicative of chromosome instability (CIN); metascore strong (single hit) PMID:21552543
- AMN1: overexpression, classical genetics, increased frequency of chromosome loss and non-disjunction; 6- and 5-fold respectively PMID:10454593; overexpression, homozygous diploid, large-scale survey, sectoring due to loss of a chromosome fragment, an indicator of altered chromosome stability PMID:10454593
- APC11: conditional, large-scale survey, chromosome transmission fidelity (CTF) assay | semi-permissi, indicative of chromosome instability (CIN); metascore weak (single hit) PMID:21552543
- APC4: conditional, classical genetics, chromosome transmission fidelity (CTF) assay | elevated temp, indicative of chromosome instability (CIN); score intermediate PMID:20174551
- ARC19: conditional, large-scale survey, chromosome transmission fidelity (CTF) assay | semi-permissi, indicative of chromosome instability (CIN); metascore weak (single hit) PMID:21552543
- ARP9 (Arp9p): conditional, large-scale survey, chromosome transmission fidelity (CTF) assay | semi-permissi, indicative of chromosome instability (CIN); metascore strong (multiple hit) PMID:21552543
- ASK1: conditional, classical genetics, semi-permissive temperature (30°C), large increase in red-sectors using a colony color sectoring assay at semi-permissive temperatures i PMID:11799062; conditional, large-scale survey, chromosome transmission fidelity (CTF) assay | semi-permissi, indicative of chromosome instability (CIN); metascore weak (multiple hit) PMID:21552543
- BET1: conditional, large-scale survey, chromosome transmission fidelity (CTF) assay | semi-permissi, indicative of chromosome instability (CIN); metascore strong (single hit) PMID:21552543
- BET4: conditional, large-scale survey, chromosome transmission fidelity (CTF) assay | semi-permissi, indicative of chromosome instability (CIN); metascore strong (single hit) PMID:21552543
- BET5: conditional, large-scale survey, chromosome transmission fidelity (CTF) assay | semi-permissi, indicative of chromosome instability (CIN); metascore weak (single hit) PMID:21552543
- BIG1: conditional, classical genetics, chromosome transmission fidelity (CTF) assay | elevated temp, indicative of chromosome instability (CIN); score intermediate PMID:20174551
- BIM1: null, large-scale survey, chromosome transmission fidelity (CTF) assay, sectoring due to loss of a chromosome fragment, indicative of chromosome instability (CIN) PMID:16172405; null, classical genetics, chromosome transmission fidelity (CTF) assay, indicative of chromosome instability (CIN); high confidence set; severe sectoring phenotype PMID:17360454; null, classical genetics, increase in half-sectored colonies (from 0.02% to 4.99%) due to increased chromosome loss, indicativ PMID:26906737; 1 more
- BIR1: null, classical genetics, missegregation of a non-essential marked chromosomal fragment; 5-fold increase in fragment loss per  PMID:10557299
- BMT5: overexpression, homozygous diploid, elevated sectoring due to loss of a supernumerary chromosome fragment, an indicator of chromosome in PMID:27530428
- BRL1: conditional, large-scale survey, chromosome transmission fidelity (CTF) assay | semi-permissi, indicative of chromosome instability (CIN); metascore strong (multiple hit); similar results with br PMID:21552543
- BUB1: null, classical genetics, chromosome transmission fidelity (CTF) assay, indicative of chromosome instability (CIN); high confidence set; severe sectoring phenotype PMID:17360454
- BUB3 (Bub3p): null, large-scale survey, chromosome transmission fidelity (CTF) assay, sectoring due to loss of a chromosome fragment, indicative of chromosome instability (CIN) PMID:16172405; null, classical genetics, chromosome transmission fidelity (CTF) assay, indicative of chromosome instability (CIN); high confidence set; intermediate sectoring phenotype PMID:17360454
- BUR2: overexpression, homozygous diploid, increased frequency of chromosome loss and non-disjunction; 10- and 5-fold respectively PMID:10454593; overexpression, homozygous diploid, large-scale survey, sectoring due to loss of a chromosome fragment, an indicator of altered chromosome stability PMID:10454593
- CBF2 (Cbf2p): unspecified, classical genetics, chromosome transmission fidelity (CTF) assay, indicative of chromosome instability (CIN) PMID:2407610; conditional, large-scale survey, chromosome transmission fidelity (CTF) assay | semi-permissi, indicative of chromosome instability (CIN); metascore strong (multiple hit); similar results with cb PMID:21552543
- CDC1: conditional, large-scale survey, chromosome transmission fidelity (CTF) assay | semi-permissi, indicative of chromosome instability (CIN); metascore weak (single hit) PMID:21552543
- CDC12: conditional, large-scale survey, chromosome transmission fidelity (CTF) assay | semi-permissi, indicative of chromosome instability (CIN); metascore weak (single hit) PMID:21552543
- CDC13: unspecified, classical genetics, increase in chromosome loss indicative of chromosome instability (CIN) PMID:8978029
- CDC14: conditional, large-scale survey, chromosome transmission fidelity (CTF) assay | semi-permissi, indicative of chromosome instability (CIN); metascore weak (single hit) PMID:21552543
- CDC19: overexpression, homozygous diploid, large-scale survey, sectoring due to loss of a chromosome fragment, an indicator of altered chromosome stability PMID:10454593
- CDC20: conditional, large-scale survey, chromosome transmission fidelity (CTF) assay | semi-permissi, indicative of chromosome instability (CIN); metascore weak (multiple hit); similar results with cdc2 PMID:21552543; overexpression, homozygous diploid, elevated sectoring due to loss of a supernumerary chromosome fragment, an indicator of chromosome in PMID:27530428
- CDC23: conditional, large-scale survey, chromosome transmission fidelity (CTF) assay | semi-permissi, indicative of chromosome instability (CIN); metascore weak (single hit) PMID:21552543
- CDC28: conditional, large-scale survey, chromosome transmission fidelity (CTF) assay | semi-permissi, indicative of chromosome instability (CIN); metascore strong (single hit) PMID:21552543
- CDC36: conditional, large-scale survey, chromosome transmission fidelity (CTF) assay | semi-permissi, indicative of chromosome instability (CIN); metascore strong (single hit) PMID:21552543
- CDC39: conditional, large-scale survey, chromosome transmission fidelity (CTF) assay | semi-permissi, indicative of chromosome instability (CIN); metascore weak (single hit) PMID:21552543
- CDC4: conditional, large-scale survey, chromosome transmission fidelity (CTF) assay | semi-permissi, indicative of chromosome instability (CIN); metascore strong (multiple hit); similar results with cd PMID:21552543; overexpression, homozygous diploid, elevated sectoring due to loss of a supernumerary chromosome fragment, an indicator of chromosome in PMID:27530428; conditional, classical genetics, elevated temperature (33°C), higher rate of reporter chromosome loss from 0.17% in wt to 22% in the mutant; indicative of chromos PMID:32032354
- CDC45: conditional, large-scale survey, chromosome transmission fidelity (CTF) assay | semi-permissi, indicative of chromosome instability (CIN); metascore weak (single hit) PMID:21552543
- CDC48: conditional, large-scale survey, chromosome transmission fidelity (CTF) assay | semi-permissi, indicative of chromosome instability (CIN); metascore weak (multiple hit); similar results with cdc4 PMID:21552543
- CDC5: overexpression, homozygous diploid, elevated sectoring due to loss of a supernumerary chromosome fragment, an indicator of chromosome in PMID:27530428
- CDC6: conditional, large-scale survey, chromosome transmission fidelity (CTF) assay | semi-permissi, indicative of chromosome instability (CIN); metascore weak (multiple hit) PMID:21552543; overexpression, homozygous diploid, elevated sectoring due to loss of a supernumerary chromosome fragment, an indicator of chromosome in PMID:27530428
- CDC60: conditional, large-scale survey, chromosome transmission fidelity (CTF) assay | semi-permissi, indicative of chromosome instability (CIN); metascore weak (single hit) PMID:21552543
- CDC7: conditional, large-scale survey, chromosome transmission fidelity (CTF) assay | semi-permissi, indicative of chromosome instability (CIN); metascore strong (multiple hit) PMID:21552543
- CDC73 (Cdc73p): null, classical genetics, chromosome transmission fidelity (CTF) assay, indicative of chromosome instability (CIN); high confidence set; mild sectoring phenotype PMID:17360454
- CDH1: null, large-scale survey, chromosome transmission fidelity (CTF) assay, sectoring due to loss of a chromosome fragment, indicative of chromosome instability (CIN) PMID:16172405; null, classical genetics, chromosome transmission fidelity (CTF) assay, indicative of chromosome instability (CIN); high confidence set; severe sectoring phenotype PMID:17360454; overexpression, homozygous diploid, elevated sectoring due to loss of a supernumerary chromosome fragment, an indicator of chromosome in PMID:27530428
- CEP3: conditional, large-scale survey, chromosome transmission fidelity (CTF) assay | semi-permissi, indicative of chromosome instability (CIN); metascore strong (multiple hit); similar results with ce PMID:21552543
- CET1: conditional, large-scale survey, chromosome transmission fidelity (CTF) assay | semi-permissi, indicative of chromosome instability (CIN); metascore strong (multiple hit); similar results with ce PMID:21552543
- CFT2: conditional, large-scale survey, chromosome transmission fidelity (CTF) assay | semi-permissi, indicative of chromosome instability (CIN); metascore weak (multiple hit) PMID:21552543; reduction of function, systematic mutation set, chromosome transmission fidelity (CTF) assay, indicative of chromosome instability (CIN); metascore weak (multiple hit) PMID:21552543
- CHL1: unspecified, classical genetics, chromosome transmission fidelity (CTF) assay, indicative of chromosome instability (CIN) PMID:2407610; null, large-scale survey, chromosome transmission fidelity (CTF) assay, sectoring due to loss of a chromosome fragment, indicative of chromosome instability (CIN) PMID:16172405; null, classical genetics, chromosome transmission fidelity (CTF) assay, indicative of chromosome instability (CIN); high confidence set; severe sectoring phenotype PMID:17360454
- CHL4: null, classical genetics, chromosome missegregation of a non-essential marked chromosomal fragment is increased PMID:12589047; null, classical genetics, chromosome transmission fidelity (CTF) assay, indicative of chromosome instability (CIN); high confidence set; severe sectoring phenotype PMID:17360454
- CIA2: conditional, classical genetics, chromosome transmission fidelity (CTF) assay | elevated temp, indicative of chromosome instability (CIN); metascore severe PMID:18439903
- CIC1: conditional, large-scale survey, chromosome transmission fidelity (CTF) assay | semi-permissi, indicative of chromosome instability (CIN); metascore weak (single hit) PMID:21552543
- CIK1: null, large-scale survey, chromosome transmission fidelity (CTF) assay, sectoring due to loss of a chromosome fragment, indicative of chromosome instability (CIN) PMID:16172405
- CIN10: overexpression, homozygous diploid, elevated sectoring due to loss of a supernumerary chromosome fragment, an indicator of chromosome in PMID:27530428
- CIN8: overexpression, homozygous diploid, increased frequency of chromosome non-disjunction; 14-fold PMID:10454593; overexpression, homozygous diploid, large-scale survey, sectoring due to loss of a chromosome fragment, an indicator of altered chromosome stability PMID:10454593; null, classical genetics, chromosome transmission fidelity (CTF) assay, indicative of chromosome instability (CIN); high confidence set; severe sectoring phenotype PMID:17360454
- CKS1: conditional, large-scale survey, chromosome transmission fidelity (CTF) assay | semi-permissi, indicative of chromosome instability (CIN); metascore strong (multiple hit); similar results with ck PMID:21552543
- CLN1: overexpression, homozygous diploid, elevated sectoring due to loss of a supernumerary chromosome fragment, an indicator of chromosome in PMID:27530428
- CLN3: overexpression, homozygous diploid, large-scale survey, sectoring due to loss of a chromosome fragment, an indicator of altered chromosome stability PMID:10454593; null, classical genetics, chromosome transmission fidelity (CTF) assay, indicative of chromosome instability (CIN); high confidence set; intermediate sectoring phenotype PMID:17360454
- CLP1: conditional, large-scale survey, chromosome transmission fidelity (CTF) assay | semi-permissi, indicative of chromosome instability (CIN); metascore weak (single hit) PMID:21552543
- CMD1: conditional, large-scale survey, chromosome transmission fidelity (CTF) assay | semi-permissi, indicative of chromosome instability (CIN); metascore weak (multiple hit); similar results with cmd1 PMID:21552543
- CNN1 (centromere-binding protein CNN1): null, large-scale survey, chromosome transmission fidelity (CTF) assay, sectoring due to loss of a chromosome fragment, indicative of chromosome instability (CIN) PMID:16172405; null, classical genetics, chromosome transmission fidelity (CTF) assay, indicative of chromosome instability (CIN); high confidence set; intermediate sectoring phenotype PMID:17360454
- CSE4 (centromeric DNA-binding histone H3-like protein CSE4): conditional, large-scale survey, chromosome transmission fidelity (CTF) assay | semi-permissi, indicative of chromosome instability (CIN); metascore strong (multiple hit) PMID:21552543; reduction of function, homozygous diploid, increase in the loss rates of a large linear, nonessential chromosome fragment containing a deletion PMID:22615363; reduction of function, classical genetics, increased frequency of loss of a CEN-linked chromosomal fragment using a chromosome transmission fid PMID:34432494; 1 more
- CSM1: null, classical genetics, Increased rate of ADE2 sectoring and altered rDNA copy-number PMID:18997772
- CSM3 (Csm3p): null, classical genetics, chromosome transmission fidelity (CTF) assay, indicative of chromosome instability (CIN); high confidence set; severe sectoring phenotype PMID:17360454
- CST26: overexpression, homozygous diploid, increased frequency of chromosome loss and non-disjunction; 6- and 4-fold respectively PMID:10454593; overexpression, homozygous diploid, large-scale survey, sectoring due to loss of a chromosome fragment, an indicator of altered chromosome stability PMID:10454593
- CST6: overexpression, homozygous diploid, increased frequency of chromosome loss and non-disjunction; 12- and 4-fold respectively PMID:10454593; overexpression, homozygous diploid, large-scale survey, sectoring due to loss of a chromosome fragment, an indicator of altered chromosome stability PMID:10454593
- CST9: overexpression, homozygous diploid, increased frequency of chromosome loss and non-disjunction; 10- and 8-fold respectively PMID:10454593; overexpression, homozygous diploid, large-scale survey, sectoring due to loss of a chromosome fragment, an indicator of altered chromosome stability PMID:10454593
- CTF13: conditional, classical genetics, chromosome transmission fidelity (CTF) assay | permissive te, indicative of chromosome instability (CIN) PMID:2407610
- CTF18: null, classical genetics, chromosome transmission fidelity (CTF) assay, indicative of chromosome instability (CIN); high confidence set; severe sectoring phenotype PMID:17360454
- CTF19 (Ctf19p): null, homozygous diploid, missegregation results in increased rates of chromosome loss and non-disjunction; 100 fold and 60 fo PMID:10189365; unspecified, homozygous diploid, chromosome missegregation results in increased rates of loss and non-disjunction; 77 fold and 17 fol PMID:10189365; null, large-scale survey, chromosome transmission fidelity (CTF) assay, sectoring due to loss of a chromosome fragment, indicative of chromosome instability (CIN) PMID:16172405; 1 more
- CTF3: unspecified, classical genetics, chromosome transmission fidelity (CTF) assay, indicative of chromosome instability (CIN) PMID:2407610; null, large-scale survey, chromosome transmission fidelity (CTF) assay, sectoring due to loss of a chromosome fragment, indicative of chromosome instability (CIN) PMID:16172405; null, classical genetics, chromosome transmission fidelity (CTF) assay, indicative of chromosome instability (CIN); high confidence set; severe sectoring phenotype PMID:17360454
- CTF4: unspecified, classical genetics, chromosome transmission fidelity (CTF) assay, indicative of chromosome instability (CIN) PMID:2407610; null, large-scale survey, chromosome transmission fidelity (CTF) assay, sectoring due to loss of a chromosome fragment, indicative of chromosome instability (CIN) PMID:16172405; null, classical genetics, chromosome transmission fidelity (CTF) assay, indicative of chromosome instability (CIN); high confidence set; severe sectoring phenotype PMID:17360454
- CTF8: unspecified, classical genetics, chromosome transmission fidelity (CTF) assay, indicative of chromosome instability (CIN) PMID:2407610; null, classical genetics, chromosome transmission fidelity (CTF) assay, indicative of chromosome instability (CIN); high confidence set; severe sectoring phenotype PMID:17360454
- CWC2: conditional, classical genetics, chromosome transmission fidelity (CTF) assay | elevated temp, indicative of chromosome instability (CIN); score severe PMID:20174551
- CWC24: overexpression, homozygous diploid, elevated sectoring due to loss of a supernumerary chromosome fragment, an indicator of chromosome in PMID:27530428
- DAM1 (Dam1p): conditional, large-scale survey, chromosome transmission fidelity (CTF) assay | semi-permissi, indicative of chromosome instability (CIN); metascore strong (multiple hit); similar results with da PMID:21552543
- DBF4: conditional, large-scale survey, chromosome transmission fidelity (CTF) assay | semi-permissi, indicative of chromosome instability (CIN); metascore weak (multiple hit); similar results with dbf4 PMID:21552543
- DBP6: conditional, large-scale survey, chromosome transmission fidelity (CTF) assay | semi-permissi, indicative of chromosome instability (CIN); metascore strong (single hit) PMID:21552543
- DCC1: null, classical genetics, chromosome transmission fidelity (CTF) assay, indicative of chromosome instability (CIN); high confidence set; severe sectoring phenotype PMID:17360454
- DCP2: conditional, large-scale survey, chromosome transmission fidelity (CTF) assay | semi-permissi, indicative of chromosome instability (CIN); metascore weak (single hit) PMID:21552543
- DCR2: overexpression, classical genetics, chromosome transmission fidelity (CTF) assay, rate of chromosome loss increased to greater than or equal to 50% PMID:17673172
- DDC1 (Ddc1p): null, classical genetics, chromosome transmission fidelity (CTF) assay, indicative of chromosome instability (CIN); high confidence set; severe sectoring phenotype PMID:17360454
- DIA2: null, classical genetics, chromosome transmission fidelity (CTF) assay, indicative of chromosome instability (CIN); high confidence set; intermediate sectoring phenotype PMID:17360454
- DIB1: conditional, large-scale survey, chromosome transmission fidelity (CTF) assay | semi-permissi, indicative of chromosome instability (CIN); metascore strong (multiple hit) PMID:21552543; reduction of function, systematic mutation set, chromosome transmission fidelity (CTF) assay, indicative of chromosome instability (CIN); metascore strong (multiple hit) PMID:21552543
- DIS3: conditional, large-scale survey, chromosome transmission fidelity (CTF) assay | semi-permissi, indicative of chromosome instability (CIN); metascore weak (single hit) PMID:21552543
- DOC1 (anaphase promoting complex subunit DOC1): null, classical genetics, chromosome transmission fidelity (CTF) assay, indicative of chromosome instability (CIN); high confidence set; severe sectoring phenotype PMID:17360454
- DRE2: conditional, classical genetics, chromosome transmission fidelity (CTF) assay | elevated temp, indicative of chromosome instability (CIN); metascore severe PMID:18439903
- DSN1: conditional, large-scale survey, chromosome transmission fidelity (CTF) assay | semi-permissi, indicative of chromosome instability (CIN); metascore strong (multiple hit); similar results with ds PMID:21552543
- DUO1: conditional, large-scale survey, chromosome transmission fidelity (CTF) assay | semi-permissi, indicative of chromosome instability (CIN); metascore weak (single hit) PMID:21552543
- EAF1: null, homozygous diploid, chromosome missegration, leading to a 41.5-fold increase in chromosome loss, using colony half-secto PMID:15353583
- EAF7: null, homozygous diploid, chromosome missegration, leading to a 13.8-fold increase in chromosome loss, using colony half-secto PMID:15353583
- ECO1: unspecified, classical genetics, chromosome transmission fidelity (CTF) assay, indicative of chromosome instability (CIN) PMID:2407610; conditional, large-scale survey, chromosome transmission fidelity (CTF) assay | semi-permissi, indicative of chromosome instability (CIN); metascore strong (single hit) PMID:21552543
- EGD1: overexpression, homozygous diploid, large-scale survey, sectoring due to loss of a chromosome fragment, an indicator of altered chromosome stability PMID:10454593
- ELG1 (Elg1p): null, classical genetics, chromosome transmission fidelity (CTF) assay, indicative of chromosome instability (CIN); high confidence set; mild sectoring phenotype PMID:17360454; overexpression, homozygous diploid, elevated sectoring due to loss of a supernumerary chromosome fragment, an indicator of chromosome in PMID:27530428
- ERG20: conditional, large-scale survey, chromosome transmission fidelity (CTF) assay | semi-permissi, indicative of chromosome instability (CIN); metascore weak (single hit) PMID:21552543
- ERO1: conditional, large-scale survey, chromosome transmission fidelity (CTF) assay | semi-permissi, indicative of chromosome instability (CIN); metascore strong (single hit) PMID:21552543
- EST1: null, classical genetics, increase in chromosome loss indicative of chromosome instability (CIN) PMID:8978029
- EST2: unspecified, classical genetics, increase in chromosome loss indicative of chromosome instability (CIN) PMID:8978029
- EST3: unspecified, classical genetics, increase in chromosome loss indicative of chromosome instability (CIN) PMID:8978029; null, classical genetics, chromosome transmission fidelity (CTF) assay, indicative of chromosome instability (CIN); high confidence set; severe sectoring phenotype PMID:17360454
- FIN1: overexpression, classical genetics, chromosome transmission fidelity (CTF) assay, chromosome loss rate per generation increased after a two hour pulse of expression; 7 fold PMID:17173039
- FIP1: conditional, large-scale survey, chromosome transmission fidelity (CTF) assay | semi-permissi, indicative of chromosome instability (CIN); metascore weak (single hit) PMID:21552543
- FRS1: conditional, classical genetics, chromosome transmission fidelity (CTF) assay | elevated temp, indicative of chromosome instability (CIN); score severe PMID:20174551
- FRS2: reduction of function, systematic mutation set, chromosome transmission fidelity (CTF) assay, indicative of chromosome instability (CIN); metascore weak (single hit) PMID:21552543
- FUN30: overexpression, homozygous diploid, large-scale survey, sectoring due to loss of a chromosome fragment, an indicator of altered chromosome stability PMID:10454593
- GAB1: conditional, large-scale survey, chromosome transmission fidelity (CTF) assay | semi-permissi, indicative of chromosome instability (CIN); metascore weak (multiple hit); similar results with gab1 PMID:21552543
- GCD1: conditional, classical genetics, chromosome transmission fidelity (CTF) assay | elevated temp, indicative of chromosome instability (CIN); score intermediate to severe PMID:20174551; conditional, large-scale survey, chromosome transmission fidelity (CTF) assay | semi-permissi, indicative of chromosome instability (CIN); metascore strong (multiple hit) PMID:21552543
- GCD7: conditional, classical genetics, chromosome transmission fidelity (CTF) assay | elevated temp, indicative of chromosome instability (CIN); score mild PMID:20174551
- GFA1: conditional, large-scale survey, chromosome transmission fidelity (CTF) assay | semi-permissi, indicative of chromosome instability (CIN); metascore weak (single hit) PMID:21552543
- GLC7: conditional, large-scale survey, chromosome transmission fidelity (CTF) assay | semi-permissi, indicative of chromosome instability (CIN); metascore weak (multiple hit); similar results with glc7 PMID:21552543
- GNA1 (glucosamine 6-phosphate N-acetyltransferase): reduction of function, systematic mutation set, chromosome transmission fidelity (CTF) assay, indicative of chromosome instability (CIN); metascore weak (single hit) PMID:21552543
- GPG1: overexpression, homozygous diploid, elevated sectoring due to loss of a supernumerary chromosome fragment, an indicator of chromosome in PMID:27530428
- GPI10: conditional, classical genetics, chromosome transmission fidelity (CTF) assay | elevated temp, indicative of chromosome instability (CIN); score mild to intermediate PMID:20174551
- GPI17: conditional, classical genetics, chromosome transmission fidelity (CTF) assay | elevated temp, indicative of chromosome instability (CIN); score severe PMID:20174551
- GPN2: conditional, classical genetics, chromosome transmission fidelity (CTF) assay | elevated temp, indicative of chromosome instability (CIN); metascore severe PMID:18439903
- GRS1: conditional, classical genetics, chromosome transmission fidelity (CTF) assay | elevated temp, indicative of chromosome instability (CIN); score severe PMID:20174551
- GRX2: overexpression, homozygous diploid, elevated sectoring due to loss of a supernumerary chromosome fragment, an indicator of chromosome in PMID:27530428
- GSP1: overexpression, homozygous diploid, large-scale survey, sectoring due to loss of a chromosome fragment, an indicator of altered chromosome stability PMID:10454593
- GUS1: conditional, large-scale survey, chromosome transmission fidelity (CTF) assay | semi-permissi, indicative of chromosome instability (CIN); metascore strong (single hit) PMID:21552543
- HCM1: null, classical genetics, chromosome transmission fidelity (CTF) assay, chromosome loss rate per generation 10-fold elevated, indicative of chromosome instability PMID:16912276
- HFI1: overexpression, homozygous diploid, elevated sectoring due to loss of a supernumerary chromosome fragment, an indicator of chromosome in PMID:27530428

Phenotype: colony sectoring: increased
Formation of wedge-shaped sectors, with a different color or appearance, in colonies of cells growing on a solid substrate.
Child terms with annotated genes: colony sectoring: increased (benomyl) (1)
